mesenteric lymph node (part 3 of 3)
Sus scrofa, TISSUES (Jensen lab), experiments channel; confidence from 1 to 5

Nodes that lie at the root of the mesentery, receiving lymph from parts of the small intestine, cecum, appendix, and large intestine; they comprise three groups: the juxtaintestinal, central superior, and inferior mesenteric lymph nodes.

Identifier: BTO:0000767
Parent terms: is a lymph node; part of mesentery
Aspect: BrendaTissueOBO

Genes annotated directly: confidence 1, Array, continued:
PFN2, A0A5G2QCF0_PIG, WWOX, HOPX, ESYT1, SUN2, LMO3, GARRE1, HDHD2, STAP1, SETD2, NAA35, CREBZF, DYNLT3, GPAA1, BACE2, SYNPO2L, HACD2, ABHD6, AKAP10, PML, IDS, CD38, SELP, PLEKHM1,
LRRC40, AP2B1, TMEM184C, PARP1, BAZ2A, C8orf37, ELP1, EIF4E3, RUMY1, ABCC5, CHD6, GABARAPL2, RANBP6, CTRC, AGO4, MIR181A-1, FADS6, ZNF770, LOC102165849, COL6A2, DENND1A, EXOSC8, ANP32A, RFWD3, MEOX2,
ARHGAP5, SDF2, MIMS2, CDK9, POLR2C, SLC38A5, CPT1B, AIFM1, STAMBPL1, ERH, SREK1IP1, ZNF70, SAR1A, MMP2, CEP290, IRF9, GFRA1, NCSTN, INO80D, TMEM63B, NDUFB2, ZNF664, MIR149, CCNE2, DDR2,
SMPD4, TRAPPC2L, THEMIS, EXOSC9, RANGAP1, SRSF9, ACVR2B, UXS1, ELF4, SMARCAD1, MBOAT2, ACO2, ANKRD13C, PABPC1L, AUP1, ATP6V0C, ADAMTS13, FRMD4B, TMEM176B, RNFT2, LAMB1, EIF3D, GSG1L, CXXC1, LRRC20,
B4GALT5, DPY19L3, SEMA7A, HSPA13, CDK1, SGPP1, TPI1, KCNIP2, ST3GAL3, SYNJ1, NUP62, CEP95, MRPS35, AGPAT1, TIFA, WDR20, CDH13, VTN, MFSD11, ACY1, SCO1, NXT2, SLC25A12, BCL9, RARRES2,
FGL2, ASB7, ALDH6A1, DLGAP5, ADGRL2, LMNB2, EDC4, NPEPPS, TAGLN2, PCNX1, PPP2R5C, ING4, GPS2, ATP5MF, MIGA1, FZD10, TRIP11, BRD7, UBXN1, NEDD4L, NIT1, SACM1L, LOC100626318, SLC9A7, DTNA,
RAB11FIP2, THUMPD2, DUSP18, NSDHL, WDCP, SPAG9, ADGRL4, RSC1A1, CIAO1, MIR326, VAMP1, GGT5, DYNC1LI1, BOD1L1, NNT, ZNF609, SKAP1, ABCA7, GALNT10, RAPGEF1, WASHC4, EEF1AKMT3, LDB1, SAMSN1, CDK5RAP2,
PRKCH, EPS8, SQLE, MERTK, PUM1, SLC1A5, RNF115, TCERG1, MADCAM1, TTLL1, ESF1, PFAS, TNPO3, SLC41A1, DUSP12, EMC2, AMOTL1, NR3C1, TCF25, SASH3, ZFAND5, DLGAP4, TTLL5, MICU1, DENND10,
ATP5MC3, PDAP1, PLCB2, ACVR1, RTN4IP1, KLHL18, UBXN4, HMCES, LRPAP1, RNF11, VWA5B2, RPL7, AKAP9, RNASET2, GAPVD1, PDCD4, CHCHD3, SLC60A1, GMCL1, VAV3, ESYT2, SH3BP2, TMEM106B, BIN1, CMTM6,
NDUFB4, MIR130B, RYK, WBP1, CCDC47, NUP153, DEF8, THG1L, IFT172, CHMP3, TNS3, RFC5, SIN3A, CAPN15, CZIB, CDK2AP1, SLC18A2, ARHGAP42, TMEM168, MYO1G, CIZ1, ACADSB, CMBL, SENP5, STAMBP,
XKR6, MBNL2, EPB41L4B, ANTXR1, DCAF12, RNLS, BCAT2, RASSF1, SNX2, HDAC8, MAP4K3, VPS54, LOC100514909, DCTPP1, ANKFY1, RELT, HDAC9, AGK, NSD2, TIMM21, GTF3C3, SCLT1, U2AF1L4, HUS1, LOC100124654,
SLC25A11, PROX1, MBD5, WRN, RASAL2, PSMD11, ANAPC5, ME3, TIMM50, NCAPD3, LOC100513346, LYVE1, SLC66A3, CD72, CSF3R, TLR6, DYNLL2, HADH, GAS7, SLC43A2, ATP2C1, RCN2, KLHL5, CLK1, A0A5G2RNA6_PIG,
STK24, EMP3, SART3, ADGRG1, FRAS1, CNPPD1, RFX3, CD2AP, RAB2A, DAAM1, DDX21, SLC39A9, AMDHD2, ATP6V1C1, EMC4, TSLIG3A, ERLEC1, CRAMP1, SAMD4B, DYNLT1, PPIE, MTERF3, PTPN9, SLC8B1, SYNE4,
ASPNAT, UTP20, LOC100624226, EZR, PGM5, ITGA10, IPO8, PRCC, MTIF2, POLR2A, NRARP, NAGA, FIS1, GBA2, ZNF385A, TGFBRAP1, IGF2BP3, COMT, ANGPT2, TIPRL, PIK3C2B, ZBTB33, KDM5A, ARID5B, NAPG,
DHX16, CLIC2, SGCE, LYAR, PRUNE1, SLC45A3, STRADA, UBL5, UTP4, GALT, CEP43, ZBTB1, POLB, PFKP, ASIC1, CPSF2, GSTA4, ADAMTSL3, OPTN, LOC110258131, INTS2, RPF2, ZDHHC17, TTC31, FAXC,
COQ2, STX5, BCL11A, SNAI2, CIITA, PIGN, CCDC66, LOC641352, DCTN5, EMG1, R3HCC1L, METTL3, USP32, GGA1, AKAP11, CENPK, TMEM65, PSKH1, GUSB, PARVG, HCFC2, GAK, LOC100624086, GLRX5, DOCK9,
GPATCH2L, ANKRD27, CCNG2, INPP4A, TRAF3, CSRP2, ZMPSTE24, SETD5, HS2ST1, NDFIP1, TNFRSF18, MTHFR, SHTN1, SEC23IP, SMARCA4, GOPC, MTMR9, A0A287AX26_PIG, TARDBP, AP1B1, CUL2, NOL4L, UFD1, IPO9, TRNAU1AP,
TTBK1, MIR185, CAVIN3, ETFA, HDGFL3, NUF2, AKTIP, RFX5, EHD4, CTTNBP2NL, ECHDC1, IMPA1, NCAPH, GMFG, PHKA2, FNDC3B, MEMO1, RNF181, PHF19, LOC100513517, CENPM, TADA2A, RHOB, C2CD5, SNX19,
DBT, FBXL3, CPLX1, BTBD3, RTF2, TIMD4, TNIP1, COX7C, TRMT10A, NUP42, FBXW5, SGSH, WDR76, ALCAM, MXD4, THOC6, IDH3G, ARMCX2, DIABLO, WASL, DELE1, EYA3, CLK2, PSIP1, LHPP,
SLC15A2, EDF1, ADAMTS6, SUPT5H, CREB5, PTCD3, DNAJC21, NEIL3, IFIT2, CEP350, BECN1, ARHGDIB, TENM1, ATG2B, TXNDC12, LRRTM3, SDK1, SH3PXD2B, CCHCR1, ARSL, MRPL35, SECISBP2L, SOCS3, LOC100153468, HCN3,
CHD7, THUMPD3, ANOS1-2, PCYOX1, NSMCE4A, BMP2K, ACTR1B, GNL2, NT5DC2, ACSS3, WIPF2, SPATS2L, LPAR4, CXorf21, POGZ, CCPG1, C11orf52, USP38, CENPC, SLA2, CTDNEP1, WDR43, CUX2, TSNAX, DGKD,
FAS, AGPAT4, NECAP2, MPDZ, KIAA0040, SHQ1, TLN1, ASB6, SRSF10, RPP21, C12orf4, SUPT7L, TBC1D9, ECM1, GTPBP10, RND3, CARNMT1, MINK1, PGS1, SCFD2, RHBDD1, WDR75, UBR3, POLR2G, TAB3,
FOXJ3, RANBP10, TNRC6C, ZDHHC14, CEP192, GPR15, UFM1, MIR23A, ABCC10, DTNBP1, CASP8AP2, TMCC1, FAR1, DDIT3, USP12, HSPE1, CLCC1, PBX1, PARP4, PLEKHG2, ELOA, TULP4, MAP3K9, ABRAXAS2, TTK,
CHST2, MCM8, FBXW4, TES, EFTUD2, ARL1, SGMS1, NLRC5, FKBP15, COPS3, TIMP3, NAGK, CYTH4, AP2M1, TRIM23, AKR1B1, DDX52, METTL6, PPIG, SC5D, AKIRIN1, USP8, CFI, SYPL1, NDUFV3,
CTSL, CASC3, EIF2B1, COPZ1, ACOX1, PSMD12, KATNA1, ATP9A, TAOK2, TMEM230, PHACTR2, RPL27A, ARHGEF17, DHFR, GALNT2, HS6ST1, RBMS1, PLXNB3, RBM48, GINM1, LLPH, TP53, FRRS1, HMOX2, DDR1,
SLC25A16, TOP1, ALKBH6, PPARG, C1QTNF2, PITPNA, USP1, SUFU, ZNF511, PPIF, SEMA4A, EIF3I, FYB1, PARP16, STIL, MIR383, CYP2U1, PPM1G, CCDC6, WDFY4, TRMT6, CPLANE1, TRPC1, KDM1B, MIER1,
GLO1, RBPJ, SORBS2, H2AC20, KIDINS220, BOC, BUD13, SRP72, USPL1, TUSC3, SLC37A1, MITF, CEBPD, IKBKE, PPM1M, CCT6A, TUBG2, MIER3, RAB40B, ACSL3, C1orf74, MRPL19, I3LAX9_PIG, NOVA2, ENAH,
PRRX1, PCGF2, PNP, SLCO2A1, SATB1, SCIMP, ZFPM2, ATXN7, RNF144A, SNAPC1, GEN1, LRRC58, GID8, POLH, SYK, NALF2, MRTFA, ZNF280B, AOPEP, NIF3L1, VTA1, LOC100515551, SZT2, FAM120C, RASA3,
CHST10, SAP18, JAML, PRPS1, PLEKHA1, PREP, GNA12, ARMC1, TPPP3, RNF139, L3MBTL3, SPTAN1, SPO11, ABHD5, BHLHE41, HELLS, LOC102166678, GGT7, ALG6, ITGAL, TC2N, CASD1, PISD, PRKCI, SYNGR1,
METTL25, LOC100510975, TMED4, LOC100154128, FGFR2, MRPL48, FERMT2, DNAJB4, KCNN3, SRP54, STXBP5, SPG11, TTC13, VPS37A, SUPT6H, PIK3R5, SLC38A12, MRPS22, RPN1, CREB1, EPB41L1, C20orf27, EN2, NBEAL1, CHIC1,
EYA1, CSF1, EDRF1, TMEM70, BLTP3A, RHNO1, XPO5, PSMD1, PHEX, TRDMT1, CLDN5, COX10, F1RW79_PIG, LOC100624131, NCOA7, RPAP3, BBC3, GIGYF1, TRAPPC11, DRG1, ATP10D, GSR, ARPC3, RGS1, HSD17B12,
TATDN2, LOC100512195, ANKRD13A, KIF16B, RPS27A, AKAP17B, ITGAV, SIAE, ADAM12, SESTD1, ZBTB20, BID, RTL6, P4HA3, GOLGA3, B4GALNT2, PELO, OMA1, TMEM120B, PSMB9, FAR2, VBP1, CHD1, HPS1, RALY,
IKZF4, RELN, RAB30, EGLN3, LCP2, SNX5, POGK, AHNAK, CENPI, NSF, RGL1, DNAJB3, DTL, ACVR2A, RDH11, TM7SF3, PDIK1L, DOCK5, HECA, FBRSL1, UBXN2B, MEX3A, TBPL1, ACP1, TTF2,
M6PR, MSR1, UNC5B, RPA1, KIF11, SQOR, HLCS, FLRT3, MRPS26, FGFR3, WDR47, RGL2, CHCHD2, CNTLN, UQCRFS1, PAFAH1B2, NPC1, NDUFAF7, CXCL13, MRRF, PEMT, POLD3, HES7, RAB3GAP2, TRARG1,
COG2, RUFY2, RIPK2, WTAP, LCK, SPPL3, CSK, FEN1, TCEANC, RRM2B, MARCHF6, PEDS1, G2E3, KCNJ8, PECR, LRRC8A, PI15, NEK9, BCL11B, MAN1C1, NME7, PIP4K2B, TRIM8, LAMTOR5, TMX3,
LOC100522887, CHMP5, SYF2, HSPA14, LXN, CP, SLC30A4, LOC100522401, CENPE, HLA-DOB, SLC9A1, ABCA5, CEP68, YLPM1, LEPROT, HSPA12A, HSPBAP1, SLC71A1, BTBD1, HP, FBXO5, STAB1, ABRACL, SRPX, SRSF4,
SRGAP1, TMEM135, GHRHR, PDE6D, NAXE, ST3GAL5, ATAD2B, RING1, CHIC2, SUPT4H1, ASPHD2, KIAA1671, CXCL9, RNF149, ISG15, OSGIN2, INHA, TMEM33, LOC100624152, PLK1, ABCB1, TRANK1, GNB5, SNF8, DSPP,
SEC61A1, PCMT1, MMD, WARS1, RPE, RILPL2, TLR5, NCALD, MANSC4, RPL13A, PLEKHA8, UCP2, WDR59, TSKU, TM2D2, PWWP3A, RTRAF, LARP4, NT5DC1, TENT5A, KLHDC2, ADAMDEC1, ARHGAP35, JPT1, EP300,
BPNT1, HHAT, LCORL, TFEC, LSMEM2, COMMD8, GGCX, SLC2A12, CCNB2, CBFA2T2, PUS1, CADM1, CPEB2, HERC4, FAABTP, SVIL, ATP11C, CLEC16A, ENG, KLF13, TNPO1, LTBP1, DDX47, RIPK3, ADAM22,
SCML1, DONSON, BABAM1, SLA-DOA, MYO5A, EXOC6, TBC1D23, RLIM, MRPS21, DEDD, ANO10, LTN1, SAMD8, TBL2, DICER1, SPOPL, SMIM11, TP53INP2, DIO2, EFCAB14, HYOU1, CERS5, VPS41, NUBP1, SPRED2,
YIPF2, RER1, SYTL2, MRPL18, RBM6, SH3D19, TMEM47, SEC24D, MRE11, PRPF39, SLMAP, MIR935, TM9SF2, REEP3, NUCB1, COQ4, DHX36, SHISA9, PARVA, I3LBH4_PIG, COPG2, NOLC1, UNK, BICRAL, GUCY1A1,
MAPDA, ATG7, TIA1, CEP85L, BRD4, PIK3CD, BPNT2, BAG5, BAG2, TET3, NUP50, PIP4P1, RPP30, DIPK1A, ADAMTS10, ERMAP, CHM, PTK2B, AMZ2, LOC100152940, YIPF3, ICE2, DPEP2, NSUN2, OR6V1,
EIF2AK3, FMNL2, RCHY1, TTC1, PXDC1, KRAS, TMEM156, NFS1, KIF21B, HIP1, ANPEP, KRT15, PBK, GALNT1, CAVIN2, DUSP16, CAPN2, RAB35, NME1, RBMS2, TMEM87A, RAB6A, PDGFC, NFASC, P2RX5,
GRAP, COL5A2, SCN8A, ZUP1, GCA, NHLRC2, KCTD2, ERC1, CHST15, TRPC4AP, BLM, RAB23, ORC4, EP400, SERPINE2, IRAK1, ZYX, COL12A1, LHFPL4, FHL1, RUBCNL, SFXN4, SPPL2A, RALGPS2, RPL35,
PSMB3, CDYL, PGM2, ZBTB38, ATP5F1E, LIN7C, PINX1, SLC39A8, WDTC1, POLR1F, SKAP2, SERTAD3, CCDC71L, TMX1, ZNF146, SNAP23, KANSL2, MTMR1, ATN1, SFRP2, PYGL, CHN2, PRKG1, SMAD2, LOC100525350,
APOE, CCSAP, FAM117B, NRF1, RELCH, GFM1, KIFBP, HACE1, ZKSCAN8, LIMD2, FCN1, SLC2A8, IRAG1, TRAK2, C6orf62, TMEM176A, INPP4B, METTL9, GNPTAB, VAX1, MESD, ATP7A, SEPTIN2, HBS1L, PSMB7,
RHOQ, RALGDS, EMCN, ANXA5, FUNDC2, TAF5L, FAM204A, PEA15, SSBP4, C1orf21, ELOB, NDUFA9, PRRX2, PPP1R7, IL17F, PDSS2, GNB2, COL11A2, PLA2G2C, GALK2, LYPLA1, CELSR1, HEBP1, LZTS2, JCAD,
ARG2, ZMYND8, PPFIBP1, TMEM165, KYNU, PCDH15, KTN1, MTHFD2, NDUFS1, CHEK1, MROH1, CDC7, ZNF445, TIAM1, CFAP97, TRIAP1, YBX3, IL10RA, PANK2, GIMAP6, SLC25A26, BCAS3, C1QTNF1, PABIR2, ELL3,
MX2, RECQL, FAM53B, FOXP3, INIP, XRCC5, GDAP2, ZNF280C, MET, ARAF, COQ6, R3HDM1, MTFR2, SLC25A3, PPP1R12C, RAB18, RNF44, FABP5, NEMP2, F1RHI4_PIG, NECTIN3, F1S6S2_PIG, SETBP1, PRPF3, GK,
IRAK3, CDKAL1, SAP30BP, NRM, TRERF1, FLVCR1, SHPRH, RFC3, JAZF1, RCC2, NCAPD2, GART, ZBTB22, SPRED1, PIGU, TRMT2A, TM2D3, ZMYM3, LMAN1, PDCL, BSCL2, CHMP4B, VAMP2, SNORC, KIZ,
NNAT, SLC35E3, PEX5, FLT3, BCKDK, EDEM3, TMTC3, BLZF1, SENP1, TBC1D13, LY9, F1RXG7_PIG, NFYC, NUP85, EIF4E, MTMR2, LOC100154979, IRF1, SNX27, TAPBPL, DAPL1, SLC6A8, NOM1, KDM4A, SNX7,
PPCS, ADORA3, IPO11, GPSM3, HIVEP2, GON4L, CDK6, F5, NCOA2, BRD10, EXOSC4, TNS1, NUMA1, FGD4, SLC14A1, XPC, AP5S1, CXCL10, ZNF398, NDST2, PSMD6, GNPDA2, INTS4, MAP3K3, RPL27,
SMC2, NFXL1, VKORC1, ZNF281, NDEL1, LOC100127131, PDCD11, CASTOR1, PES1, PIGA, NR4A3, SNAP29, NFKBIE, SLC25A17, ENO1, NDUFAB1, STXBP3, TRAF1, DDX18, GZMK, LAPTM5, KIRREL1, CDK16, GATC, KCNQ5,
WDR86, LOC100518170, RPS19, SLC25A32, TRIM9, MTCL2, IARS2, ESCO2-2, TMEFF2, ZNF827, LOC100153340, IMMT, EDDM3B, GTF2A1, TMEM41A, ZBTB35, WDR19, GLS, UST, TRPS1, COPS5, NUAK1, RAB37, SNX30, LOC100152536,
WDR13, CEP295, PARL, PIGC, F1RIK6_PIG, GMPPA, LDAH, HP1BP3, FOXN4, MBTD1, CALCOCO2, MECP2, KATNAL1, VKORC1L1, KANSL3, RAB19, LAPTM4B, LOC100155572, CD302, CLIP1, CDK13, PPIH, MGMT, GFUS, UBE2A,
MPZL3, MIOS, DBNDD2, NAA50, OAT, SLCO2B1, LAMA4, KLHL2, CCNK, GAB2, HADHB, ARHGAP29, SZRD1, CCDC149, PDP1, IL1R1, SCYL2, FAM199X, FAP, PUF60, EDNRB, ARPC1A, MYCBP2, GLCCI1, FGR,
PTPRS, MED9, MTCP1, RAI14, SNTB2, MTR, SSTR5, TRNT1, DLAT, UGP2, CBX4, EEIG2, GABPB1, TMEM278, HEATR5A, FOXO3, SARS1, TOMM7, SNRPE, RAN, RNF7, TCEA1, LYN, VSIG10, LOC100622590,
SCAF8, TMEM192, PHTF2, PDE5A, ZBTB39, ARHGEF1, MTMR14, ADSL, VPS53, GTF3C4, SH3GLB1, HELZ, KLHDC3, COG8, WSCD1, TADA3, KSR1, JAK2, PLEC, CWF19L1, PTPN14, PLEKHA3, SMARCD1, NLK, SEMA3D,
CADM2, ASPDH, TOR3A, CYP51A1, BACH1, P2RY10, EPAS1, CENPW, LIMS1, THRA, HDDC3, SERPINB1, CD63, TDG, ASCC1, DUSP10, LDLRAD3, DCP1A, TMEM37, ssc-miR-455-3p, PDPR, NCBP1, ASCC2, AP1S2, EHBP1,
CYP2D6, EPB41L2, SERPINF1, EIF4EBP1, RAD21, LOC102162486, CD19, OR51E1, BICDL1, REST, DKK2, SLC16A10, GPRASP3, NFKBIA, FBXL4, LOC106506400, TXLNG, PLEKHF1, CTPS2, PXMP4, NUGGC, LOC100522569, DHX37, ITGB2, ANAPC10,
HIP1R, SIK3, ZBP1, SH2D1A, DENND5A, KLF3, GBA1, LOC100156766, CBX5, RPRD1B, ANKRD40, DESI2, COX5A, HAT1, ARMH3, NUP133, WWP1, PAPSS2, TFAM, MRPL3, POPDC2, DEPDC5, SRPRB, ZNF75D, COPB2,
ERLIN2, RYR2, UPF3B, PMS2, LYZL6, DDX50, NASP, CENPF, HIBADH, TRAPPC4, TP23, ECI2, HERC1, RNF170, IL13RA1, VPS35, IKZF5, PPP1R15B, EEFSEC, MTPAP, PTPN13, RHOJ, MGLL, PHF12, SEC24C,
CTDSP2, PDZD8, SPNS1, IP6K1, DDX20, LEO1, MTERF1, MTMR3, I3LK97_PIG, DPH5, A0A286ZS34_PIG, KLF6, CHD4, SNRPG, LOC100624149, CCT2, PI4K2A, NACC1, POGLUT1, N4BP1, ZNF106, ARHGAP31, WWP2, BTRC, ZNF428,
YIPF1, ATR, LATS1, MRPL49, ZDHHC3, CPSF4, HBB, CRBN, HNRNPH3, LOC100521688, TGFB1, LOC100515643, LIG3, EIF4EBP2, ssc-miR-199b-5p, NUP107

Genes annotated directly: confidence 2, Array (1023):
A0A287BDP1_PIG, A0A287BQ31_PIG, A0A5G2QKX6_PIG, ABCB7, ABCE1, ABHD16A, ABHD2, ABI1, ABI3BP, ACLY, ACP5, ACSL4, ACTA2, ACTG1, ACTR10, ACTR1A, ADAM19, ADD3, ADGRE5, ADNP, AFTPH, AGER, AGFG1, AGPS, AHI1,
AIDA, AIMP1, AKAP13, AKR1A1, ALG10, ALG11, AMD1, ANAPC1, ANKIB1, ANKRD10, ANKRD12, ANKRD17, ANKRD44, ANTXR2, ANXA11, ANXA2, AP1G1, AP3M1, APEX1, APLP2, APP, ARCN1, ARF1, ARF6, ARFGAP3,
ARFGEF2, ARHGAP15, ARHGEF3, ARHGEF6, ARID1A, ARID2, ARL6IP1, ARL6IP5, ARL6IP6, ARNT, ARPC1B, ARPC4, ARPC5, ARRB1, ARRB2, ARRDC4, ARVCF, ASCC3, ATAD1, ATAT1, ATF4, ATF6B, ATF7IP, ATG4A, ATP11B,
ATP13A3, ATP1A1, ATP2A3, ATP2B1, ATP5F1A, ATP5F1B, ATP5IF1, ATP5MC1, ATP5MC2, ATP6V0E1, ATP6V1A, ATP8A1, ATP9B, ATRX, ATXN1, ATXN2, B4GALT1, BACH2, BAG6, BANK1, BAZ1A, BAZ1B, BAZ2B, BBX, BCL2L11,
BCL7C, BCLAF1, BDP1, BIRC6, BLNK, BNIP3L, BRAF, BRD2, BSG, BTC, BTG1, BUB3, BZW1, C16orf72, C1QA, C1QB, C1QC, C3, C4A, C5orf51, C7, CACUL1, CALM1, CAP1, CAPZA1,
CAPZA2, CAPZB, CAV1, CBL, CBX3, CCAR1, CCDC186, CCDC25, CCDC50, CCL19, CCL21, CCNB1, CCND2, CCNG1, CCNH, CCNI, CCNT2, CCSER2, CCT4, CCT8, CD164, CD1D, CD2, CD209, CD22,
CD226, CD36, CD37, CD3E, CD4, CD47, CD48, CD53, CD55, CD69, CD79A, CD79B, CD84, CD86, CDC27, CDC45, CDC73, CDIPT, CDK19, CDK4, CDKN1B, CDS2, CEBPZ, CELF2, CENATAC,
CFH, CFLAR, CHD2, CHD8, CHP1, CHUK, CLDND1, CLEC2D, CLINT1, CLOCK, CLTC, CLU, CMAH, CNGB1, CNIH4, CNOT1, CNOT2, CNOT6L, CNOT7, CNOT8, CNOT9, COG6, COL1A2, COL3A1, COL6A1,
COL6A3, COPA, COPG1, COPS2, COX6A1, COX7A2L, CPNE3, CPSF3, CPSF6, CREBRF, CREG1, CRIM1, CRLF3, CSDE1, CSF2RB, CSNK2A1, CSNK2A2, CST3, CTNNB1, CTSB, CTSC, CTSH, CTSS, CTSZ, CUEDC2,
CUL1, CUL3, CYB5B, CYBRD1, CYFIP2, CYLD, CYRIB, CYTH1, CYTIP, DAB2, DAD1, DAZAP2, DCAF7, DCTN4, DDOST, DDX17, DDX3X, DDX6, DEGS1, DEK, DENND1B, DENND2D, DHX15, DIAPH2, DIMT1,
DKC1, DNAJA2, DNAJC10, DNAJC3, DOCK10, DOCK2, DOCK8, DPM1, DPY30, DR1, DRAM2, DROSHA, DTNB, DYNLRB1, DYRK1A, EAF2, EBF1, EBF3, ECE2, ECPAS, EEF1B2, EFR3A, EIF2A, EIF3H, EIF3K,
EIF3L, EIF4A1, EIF4A2, EIF4G1, EIF4G3, EIF5, EIF5A, EIF6, ELF1, ELOVL5, ENPP2, EPB41, EPRS1, EPS15, ERAL1, ERCC3, ERG, ERGIC2, ERO1A, ERP44, ESD, ETS1, ETV6, EVI2B, EWSR1,
EXOC1, EXOC2, EXOC4, EXOSC7, F11R, F1S4M2_PIG, F1STV2_PIG, FBN1, FBXL20, FBXL5, FBXO21, FCER1G, FCGR2B, FCGRT, FCHSD2, FCN2, FEM1B, FGD3, FHIP2A, FKBP5, FLOT1, FN1, FNBP1, FOXK2, FOXN2,
FOXN3, FOXO1, FRY, FRYL, FTL, FUBP1, FUS, FUT8, FXR1, FXYD6, FYCO1, FYN, G3BP1, GABARAP, GANAB, GATAD2B, GDI2, GET4, GGN, GHITM, GHSR, GIT2, GLG1, GLTP, GM2A,
GMFB, GNA13, GNAI2, GNAI3, GNG2, GOLGA7, GOLPH3L, GOSR1, GOT2, GPAT4, GPBP1, GPCPD1, GPI, GPM6B, GPR183, GRK3, GRN, GSC2, GSK3B, GTF2A2, GTF2I, H1-3, H2AC12, H2AC21, H2AW,
H2AZ1, H3-3A, HACD3, HCLS1, HDAC1, HECTD2, HERC2, HHEX, HIF1A, HIPK1, HMBOX1, HMGB1, HMGN4, HNRNPA2B1, HNRNPC, HNRNPDL, HNRNPK, HNRNPL, HNRNPUL1, HOOK3, HPGD, HPS3, HPSE, HSD17B4, HSD17B8,
HSP90AA1, HSP90AB1, HSP90B1, HSPA5, HSPD1, HTRA1, HUWE1, HVCN1, ID2, IDE, IDH2, IFI30, IFIT5, IFNGR1, IGBP1, IGF1, IGF2, IGFBP5, IKZF2, IKZF3, IL2RG, IL6ST, ILRUN, INPP5D, IPO5,
IQGAP1, IRAG2, IST1, ITGA1, ITGA4, ITK, ITM2C, ITPA, ITPR2, ITSN2, IVNS1ABP, JCHAIN, JMJD1C, JOSD1, K7GLM8_PIG, KANK4, KARS1, KCMF1, KCNA3, KDM2A, KDM6A, KHDC4, KIF2A, KIF5B, KLF12,
KLHL24, KLHL28, KLHL9, KMO, KMT2A, KMT2C, KMT2E, KPNB1, KRTCAP2, LAMC1, LAPTM4A, LARP1, LCLAT1, LCP1, LDHB, LEF1, LENG8, LGALS8, LGALS9, LGMN, LIFR, LIPA, LMBRD2, LOC100154071, LOC100515348,
LOC100515554, LOC100517129, LOC100517166, LOC100624648, LOC100624650, LOC100739719, LOC102164863, LOC102165761, LOC110255360, LPAR1, LPCAT3, LRCH4, LRRC28, LRRIQ4, LUC7L3, LUM, LY6G5B, LYST, MAB21L3, MACF1, MAGT1, MALT1, MAN1A2, MAP3K1, MAP3K2,
MAP3K7, MAPK1, MAPK8, MAPRE1, MAPRE2, MARF1, MATN4, MAX, MBNL3, MCL1, MCM2, MDH1, MDH2, MDM2, MEAF6, MED13, MED13L, MED28, MED6, MEF2D, METAP2, MEX3C, MGA, MGAT4A, MICU2,
MIR328, MKLN1, MLEC, MLLT10, MMADHC, MME, MNDA, MOB1B, MORF4L1, MRC1, MRPL17, MRPS10, MSH4, MSL3, MSN, MTDH, MYBL1, MYH11, MYL12A, NAA25, NABP1, NACA, NAP1L1, NARS1, NBN,
NBR1, NCK1, NCKAP1L, NCOA1, NCOA3, NCOA6, ND4L, NDFIP2, NDUFB8, NDUFV2, NELFCD, NF1, NFE2L1, NFE2L2, NFIB, NIBAN1, NID1, NIPBL, NISCH, NKTR, NOP58, NOTCH2, NPL, NR2F2, NRAS,
NSD3, NT5C2, NUCKS1, NUDT4, NUFIP2, NUP210, NXF1, OAS2, ODF2, OGA, OGT, OLA1, OR13G1, OSMR, OTUD5, OXSR1, P4HA1, PABPC1, PABPN1, PAN3, PAPOLA, PARG, PARM1, PARP14, PARP8,
PAX5, PAXBP1, PBX2, PCBP1, PCBP2, PCLAF, PCMTD1, PCNA, PDCD1LG2, PDCD6IP, PDE4B, PDE4D, PDE8A, PDGFRA, PDHA1, PDIA3, PDIA6, PDK1, PFN1, PGAM1, PGAP1, PGK1, PGRMC2, PHC3, PHF11,
PHF20L1, PHIP, PHYH, PI4KA, PIAS1, PICALM, PIK3AP1, PIK3C2A, PIK3C3, PIK3R1, PIP4K2A, PKIG, PKM, PKN2, PLD3, PLOD2, PLPP1, PLPP3, PLS3, PLTP, PLXNC1, PNISR, PNRC1, PNRC2, POLR2F,
POPDC1, POT1, POU2F1, PPA1, PPIA, PPIL3, PPM1A, PPM1B, PPP1CB, PPP1R12A, PPP1R2, PPP2R1B, PPP3CA, PPP3CB, PPP4R2, PPP4R3A, PPP4R3B, PPP6C, PPT1, PPT2, PPWD1, PRCP, PRDM2, PRDX1, PRKAR1A,
PRKAR2A, PRKCA, PRKCQ, PRKD3, PROCR, PRORP, PRP4K, PRPF40A, PRPF8, PRPS2, PRRC2A, PRRC2C, PSAP, PSENEN, PSMA4, PSMB1, PSMB4, PSMB6, PSME1, PSME3, PSPC1, PTBP3, PTDSS1, PTEN, PTP4A1,
PTPN11, PTPN12, PUM2, PXK, QDPR, QKI, R3HDM2, RAB10, RAB14, RAB1A, RAB5A, RAB8B, RAB9A, RABGAP1L, RACK1, RAD23B, RAE1, RALBP1, RALGAPA1, RALGAPB, RANBP1, RANBP9, RASGRP1, RASSF2, RB1CC1,
RBL1, RBL2, RBM39, RBMX, RC3H1, RC3H2, RCSD1, RDX, REV3L, RFX7, RGPD4, RHOH, RICTOR, RIF1, RIGI, RMND5A, RNF10, RNF13, RNF146, RNF19A, RNF38, RNF4, RNPS1, ROCK2, RPAP2,
RPL10A, RPL12, RPL14, RPL19, RPL34, RPL36AL, RPL5, RPL6, RPS12, RPS18, RPS24, RPS27, RPS5, RPS6, RPS6KB1, RPS9, RPSA, RRAGA, RRP15, RSF1, RTN3, RUBCN, SAT1, SBNO1, SCARB2,
SCD5, SCPEP1, SDC4, SDCBP, SDHA, SEC31A, SEL1L, SELENOF, SELENOP, SELL, SEPTIN1, SEPTIN7, SERBP1, SERINC1, SERP1, SERPINB9, SERPINE1, SERTAD2, SESN3, SET, SETX, SF3A1, SF3A3, SF3B3, SGPL1,
SH2B3, SHOC2, SLA-11, SLA-2, SLA-6, SLA-DQB1, SLAIN2, SLAMF6, SLC25A36, SLC25A5, SLC29A1, SLC2A3, SLC30A6, SLC30A9, SLC31A1, SLC35A5, SLC38A2, SLC38A9, SLC40A1, SLC9A9, SLK, SMAD4, SMAP2, SMARCA2, SMARCA5,
SMC3, SMC4, SMC6, SNRK, SNU13, SOD1, SOS2, SP1, SP3, SPARC, SPCS2, SPTLC2, SREBF2, SRF, SRI, SRPK1, SRPRA, SRRM2, SRSF1, SRSF11, SRSF2, SRSF3, SRSF7, SSB, ssc-miR-150,
ssc-miR-181d-5p, ssc-miR-202-5p, ST13, ST3GAL2, ST6GAL1, STAG2, STAT1, STAT2, STAT3, STAT5A, STAU2, STIM1, STK17A, STK26, STK38, STMN2, STRN, STT3A, STT3B, STX16-NPEPL1, STX17, STX7, SUMO2, SUPT20H, SUZ12,
SYNCRIP, SYNJ2BP, TAB2, TACC1, TAF1, TAF2, TAF9B, TAOK1, TAOK3, TAP1, TASOR, TAX1BP1, TBC1D5, TBL1XR1, TET2, TGFBR1, TGFBR2, TGM2, THBS1, THOC2, THRAP3, THY1, TIAL1, TIMP2, TLK1,
TLR2, TLR3, TLR4, TLR8, TM4SF20, TM9SF3, TMED10, TMED2, TMEM131, TMEM131L, TMEM154, TMEM45A, TMEM59, TMEM9B, TNC, TNFRSF1B, TNKS2, TNRC6A, TOMM22, TOP2A, TOP2B, TP53INP1, TPD52, TPR, TRA2A,
TRA2B, TRAM1, TRAPPC6B, TRAT1, TRIOBP, TRIP12, TRPM7, TRRAP, TSC22D1, TSC22D3, TSN, TSPAN3, TUBA4A, TUBB, TUT4, TXN, TXNDC15, TXNIP, TYMS, TYROBP, U2SURP, UBA1, UBAP2, UBAP2L, UBB,
UBD, UBE2J1, UBE2K, UBE2L3, UBE2W, UBE4A, UBLCP1, UBN2, UBR4, UCHL3, UCHL5, UGCG, UHMK1, UQCRC2, USF1, USP15, USP24, USP25, USP3, USP34, USP4, USP7, USP9X, UTRN, UVRAG,
VAMP7, VAPB, VCAM1, VCL, VCP, VDAC3, VIM, VPS29, VPS4B, VSIG4, WAC, WASHC5, WBP11, WBP1L, WDR82, WIPF1, WNK1, WSB1, XIAP, XPO1, XPO6, XRN1, YEATS2, YPEL5, YWHAH,
YWHAQ, YWHAZ, ZAR1, ZBTB17, ZBTB44, ZC3H13, ZC3H15, ZC3H7A, ZC3HAV1, ZCCHC7, ZDHHC6, ZEB2, ZFP36L1, ZFP36L2, ZMAT2, ZNF148, ZNF207, ZNF292, ZNF644, ZNF652, ZNF800, ZNRF2, ZZEF1

Genes annotated directly: confidence 3, Array (68):
- A0A286ZUD7_PIG
- A2M (alpha-2-macroglobulin)
- ABLIM1 (actin binding LIM protein 1)
- ACTB (actin beta)
- ACTR2 (actin related protein 2)
- ACTR3 (actin related protein 3)
- ARPC2 (actin related protein 2/3 complex subunit 2)
- ATP6 (ATP synthase F0 subunit 6)
- ATP8 (ATP synthase F0 subunit 8)
- B2M (beta-2-microglobulin)
- CD3D (CD3 delta subunit of T-cell receptor complex)
- CDC42 (cell division cycle 42)
- CFL1 (cofilin 1)
- COX1 (cytochrome c oxidase subunit I)
- COX2 (cytochrome c oxidase subunit II)
- COX3 (cytochrome c oxidase subunit III)
- CXCL12 (C-X-C motif chemokine ligand 12)
- CYBB (cytochrome b-245 beta chain)
- CYTB (cytochrome b)
- DDX39B (DExD-box helicase 39B)
- EEF1A1 (eukaryotic translation elongation factor 1 alpha 1)
- EIF4H (eukaryotic translation initiation factor 4H)
- FKBP1A (FKBP prolyl isomerase 1A)
- GAPDH (glyceraldehyde-3-phosphate dehydrogenase)
- GNAS (GNAS complex locus)
- HLA-DRA
- HNRNPA1 (heterogeneous nuclear ribonucleoprotein A1)
- HNRNPF (heterogeneous nuclear ribonucleoprotein F)
- HSPA8 (heat shock protein family A (Hsp70) member 8)
- ITM2B (integral membrane protein 2B)
- JAK1 (Janus kinase 1)
- LAMP2 (lysosomal associated membrane protein 2)
- LOC100158121-2
- LOC100519675 (large ribosomal subunit protein eL33)
- LOC100621389-5
- MBNL1 (muscleblind like splicing regulator 1)
- MUC13 (mucin 13, cell surface associated)
- ND1 (NADH dehydrogenase subunit 1)
- ND2 (NADH dehydrogenase subunit 2)
- ND3 (NADH dehydrogenase subunit 3)
- ND4 (NADH dehydrogenase subunit 4)
- ND5 (NADH dehydrogenase subunit 5)
- NFAT5 (nuclear factor of activated T cells 5)
- NUDT3 (nudix hydrolase 3)
- PAK2 (p21 (RAC1) activated kinase 2)
- PPP1CC (protein phosphatase 1 catalytic subunit gamma)
- PTMA (prothymosin alpha)
- PTPRC (protein tyrosine phosphatase receptor type C)
- RPL4 (ribosomal protein L4)
- RPL8 (ribosomal protein L8)
- RPS3 (ribosomal protein S3)
- RPS4X (ribosomal protein S4 X-linked)
- SDHB (succinate dehydrogenase complex iron sulfur subunit B)
- SF3B1 (splicing factor 3b subunit 1)
- SLA-DMA (swine leukocyte antigen complex, class II, DM alpha)
- SLA-DQA (swine leukocyte antigen complex, class II, DQ alpha)
- SLA-DRB1 (swine leukocyte antigen complex, class II, DR beta 1)
- SON (SON DNA and RNA binding protein)
- SRGN (serglycin)
- ssc-miR-10a-5p
- ssc-miR-499-5p
- SSR2 (signal sequence receptor subunit 2)
- STK17B (serine/threonine kinase 17b)
- TMBIM6 (transmembrane BAX inhibitor motif containing 6)
- TMSB10 (thymosin beta 10)
- TMSB4X (thymosin beta 4 X-linked)
- UBA3 (ubiquitin like modifier activating enzyme 3)
- YWHAB (tyrosine 3-monooxygenase/tryptophan 5-monooxygenase activation protein beta)
